Set: tubulin-glutamic acid ligase activity
Species: Homo sapiens
Database: Harmonizome dataset GO Molecular Function Annotations 2023
Description: Catalysis of the posttranslational transfer of one or more glutamate residues to the gamma-carboxyl group(s) of one or more specific glutamate residues on a tubulin molecule. (Gene Ontology, GO_0070740)
Link: http://amigo.geneontology.org/amigo/term/GO:0070740
Set type: molecular function
Association: gene-molecular function associations from curated gene annotations
Measurement: association by literature curation

Genes (9):
TTLL1 TTLL11 TTLL13 TTLL2 TTLL4 TTLL5 TTLL6 TTLL7 TTLL9
